# omega-amidase activity

Organism: Saccharomyces cerevisiae S288C
Source: Gene Ontology annotations
Aspect: molecular function
Evidence codes: EXP inferred from experiment; IBA biological aspect of ancestor; IEA electronic annotation

Catalysis of the reaction: a monoamide of a dicarboxylic acid + H2O = a dicarboxylate + NH4+. Substrates include 2-oxosuccinamate and 2-oxoglutaramate, which get converted to oxaloacetate and 2-oxoglutarate, respectively.

Genes annotated directly (1):
- NIT3 (putative hydrolase): enables, EXP PMID:28373563; IEA; IBA

Identifier: GO:0050152
Synonyms: w-amidase activity
Parent terms: is a hydrolase activity, acting on carbon-nitrogen (but not peptide) bonds, in linear amides
